# PD133082

Organism: Homo sapiens
Source: Probes & Drugs

Targets (6):
- PTGER1 (prostaglandin E receptor 1): cellular pActivity 6.8
- PTGER2 (prostaglandin E receptor 2): cellular pActivity 8.41
- PTGER3 (prostaglandin E receptor 3): cellular pActivity 6.58
- PTGER4 (prostaglandin E receptor 4): cellular pActivity 5.72
- PTGFR (prostaglandin F receptor): cellular pActivity 6.42
- PTGIR (prostaglandin I2 receptor): cellular pActivity 5.6
